Transcription factor: FERD3L (Fer3 like bHLH transcription factor)
Species: Homo sapiens
Database: ChEA3 tissue library, other lower GI
Content: genes co-expressed with the factor in samples of this tissue

Co-expressed genes (300):
RP11-510N19.2, RP11-641A6.8, RP5-862K6.4, RP11-796L2.1, AC005777.3, CYCSP43, RAB28P4, NF1P3, XXBAC-BPG299F13.15, SOX5P1, CTD-2132H18.3, OR7L1P, RP11-351N4.4, RP11-485O14.1, MTCYBP31, OR51C4P, HSPA8P20, ELOCP20, MRM3P2, RP11-133N21.12, CTC-258N23.3, CYB5AP4, IGLL4P, RP11-38O23.7, RP11-762N20.1,
SRIP1, RP11-107C10.1, RP11-580J4.1, RP11-1J4.1, BORCS8P1, AC008834.2, RP11-326K13.2, RP11-617O8.1, TRAPPC2P4, BP-2168N6.3, CD24P2, CTC-280C13.1, PIGQP1, TPRX1P1, RP11-64C12.9, OR52R1, CTD-2351A8.1, MTATP6P4, ABC12-47043100G14.2, ABC8-43014700C16.1, ABC9-43961700F1.1, ABHD17AP7, AC004074.4, AC004866.1, AC004911.2,
AC005042.1, AC005176.3, AC005626.3, AC006070.12, AC006133.3, AC006335.10, AC006335.6, AC006366.3, AC006499.9, AC006548.26, AC006989.2, AC007274.2, AC007274.5, AC007322.1, AC007322.3, AC007322.5, AC007322.7, AC007742.3, AC007967.3, AC008173.1, AC008622.1, AC008641.1, AC008746.9, AC008984.5, AC009121.1,
AC009161.1, LINC03052, AC009237.4, AC009237.6, AC009480.4, AC009491.1, AC009892.2, AC009945.4, AC009947.2, AC009947.5, AC009969.1, AC010086.5, AC010141.4, AC010141.6, AC010141.8, AC010154.2, AC010468.3, AC010518.2, AC010518.3, AC011233.2, AC011380.1, AC012078.2, AC012363.1, AC013403.13, AC013442.1,
AC015818.6, AC016734.1, AC017019.1, AC017080.1, AC018880.2, AC018892.8, AC018902.1, AC022210.1, AC023274.4, AC026449.1, AC027124.3, AC037482.2, AC053503.2, AC055866.1, AC063956.1, AC063956.2, AC069157.1, AC069499.1, AC073130.2, AC073143.1, AC073987.2, AC074033.1, AC078974.2, AC079150.2, AC079907.1,
AC083939.1, AC087499.8, AC087651.2, AC090955.5, AC091304.1, AC092578.1, AC097463.2, AC097499.2, AC098784.1, AC103563.3, AC103563.6, AC104581.1, AC105009.1, AC105443.2, AC106883.1, AC107399.1, AC109638.1, AC112719.1, AC114755.2, AC114814.2, AC126407.1, AC127391.3, AC133104.2, AC136352.1, AC137675.1,
AC139712.1, AC140725.8, ACTR3BP6, AE000659.41, AF196972.10, AF228730.5, AF254982.2, AF277315.19, AGPAT5P1, AKR1B1P4, AL031601.4, AL049872.1, AL050303.12, AL133475.1, AL135842.1, AL138751.1, AL158839.1, AL162151.3, AL162426.1, AL356135.1, AP000350.8, AP000351.4, AP000457.2, AP001342.1, AP001888.1,
AP006288.1, ARF4P3, ARL2BPP10, ART2BP, ATG4AP1, ATP6V0E1P4, B3GNTL1P2, B4GALNT2P1, BOD1P2, BPY2DP, BRK1P2, BTG4P1, BX682235.1, C2orf69P4, CA5AP1, CCDC166, CCDC34P1, CDRT15P2, CDY12P, CDY13P, CDY14P, CDY15P, CDY17P, CDY18P, CDY19P,
CDY1B, CDY20P, CDY23P, CDY2B, CDY3P, CDY5P, CDY6P, CDY8P, CDY9P, CFTRP1, CFTRP2, CH17-132F21.4, CH17-184J24.2, CH17-184J24.3, CH17-184J24.4, CH17-184J24.5, CH17-212P11.6, CH17-219N22.1, CH17-220P3.1, CH17-220P3.2, CH17-220P3.3, CH17-223I5.10, CH17-223I5.7, CH507-154B10.3, CHEK2P3,
CLUHP1, COL11A2P1, COX17P1, COX6CP5, COX6CP8, CR759815.1, CR847794.1, CRIP1P2, CRPP1, CRYGGP, CST9LP2, CSTP1, CT45A2, CT45A8, CT45A9, CT476828.1, CT476828.10, CT476828.12, CT476828.13, CT476828.14, CT476828.15, CT476828.16, CT476828.17, CT476828.18, CT476828.19,
CT476828.2, CT476828.23, CT476828.24, CT476828.25, CT476828.3, CT476828.4, CT476828.6, CT476828.7, CT476828.8, CT476828.9, CT47A1, CT47A10, CT47A2, CT47A3, CT47A4, CT47A5, CT47A8, CT47A9, CTB-60B18.17, CTBP2P1, CTC-233O10.1, CTC-281M20.3, CTC-369M3.1, CTC-457E21.7, CTC-550B14.10,
CTD-2008P7.7, CTD-2011G17.1, CTD-2020P22.1, CTD-2031P19.4, CTD-2054H24.1, CTD-2057D4.2, CTD-2144E22.11, CTD-2151L9.2, CTD-2194M22.1, CTD-2200P10.3, CTD-2230M5.1, CTD-2267G17.2, CTD-2269E23.4, CTD-2272G21.1, CTD-2272G21.3, CTD-2331H12.9, CTD-2335L22.6, CTD-2336O2.4, CTD-2345H1.1, CTD-2358C21.2, CTD-2526A2.6, CTD-2526L21.2, CTD-2533K21.2, CTD-2564P9.3, CTD-2579N5.4
